Organism: Homo sapiens
Source: ChEA3 tissue library, innate immunity
Content: genes co-expressed with the factor in samples of this tissue

Co-expressed genes (300):
CMTM6, DDX59, ASAP1, TANK, AHR, NIBAN1, GLS, DENND1B, GORAB, PICALM, PTPRJ, RP11-488L18.4, CYTH1, CDC42SE1, TRAPPC10, ARHGAP31, DSE, PPP1R3D, SEC24D, ABL2, CLIC2, RIC1, EDEM1, PLAGL1, ABRAXAS2,
RPS6KA3, STAT6, ANO6, HPS5, ZDHHC5, N4BP1, FBXO28, LCP1, BCL6, LRRC8C, BMAL2, ADPGK, FBXO7, IL13RA1, NBPF12, GALNT7, PARP4, GTF2E1, SEC23IP, SEPSECS, CD53, HBP1, TRIP12, NCOA3, BLTP3B,
MORC3, PTGER4, STAT5B, DOCK10, NEK7, IQGAP1, TAB2, TMEM165, PRKCD, PHACTR2, KATNIP, KHNYN, SMURF1, NSUN3, RASAL2, C6orf120, CRYBG1, MAT2B, TFEC, SMCR8, USO1, OSBPL3, AP3B1, CYLD, MTRR,
DGKH, DHX8, MYO1E, DERL1, NUP98, TFG, MTHFD2, ATXN7, ITPRIPL2, UBE2W, TBK1, CHST11, NONOP2, USP15, OGFRL1, PTPRC, CHFR, VDR, RUNX1, DAPK1, ETV3, SAMSN1, MAP3K5, RNFT1, ARHGEF2,
ACSL4, CREBL2, SUSD6, NFIL3, PDCD1LG2, FBXL3, NRBF2, ISY1-RAB43, ZCCHC2, FGL2, PPTC7, NFE2L2, VRK2, RFFL, MFSD6, TMEM123, SLC71A2, HEATR6, RASSF3, WASHC4, MOB1A, ZNF597, PLEK, KCTD21, ATXN1,
ACTR3, ZBTB38, UBE2Q1, GTF2H2C_2, ANKHD1-EIF4EBP3, TMED5, PDCD6IP, STX11, RAPGEF1, AGFG1, SGK3, DUX4L31, DPYD, MYH9, NDEL1, PRDM2, TP53BP2, ANXA1, IER5, CFLAR, CD83, CD226, DOCK8, DPP9, MBNL1,
ELF1, QTRT2, ATF6, KBTBD8, SPG11, SCYL2, DUX4L45, PITRM1, LRRFIP1, SLC25A30, GRK3, ZCCHC8, TRPA1, ERAP1, JAK2, ADGRE4P, PTPRO, PTPRE, CHUK, ABCB1, ZNF366, VPS37A, ZNFX1, TMEM167B, RP2,
ARHGAP10, CAST, ZBTB40, DSTNP1, MOCOS, SMG8, ZFAND5, AMBRA1, AUH, CD86, HLA-DRA, ABHD3, TLDC2, WDR1, FBXO38, ELF4, AC010733.5, JAK1, INO80, UTP25, MAOA, ARL6IP5, ATXN1L, TUT7, UGP2,
GUCD1, RHBDF2, POU5F1P3, KLHL2, ADAM17, GOLGA8K, PELI3, CH17-472G23.4, CASS4, ABI1, SYNJ1, ZNF267, AC006449.1, AC006449.2, HOMER2, PSEN1, GOLGA5, MGAT2, FMNL3, ZNF136, RNF213, ZSCAN32, CISH, BTN2A1, OSBPL8,
AC013264.1, ZBTB39, KDM7A, BAZ2A, VPS4B, AKAP13, CASP7, SDHAP2, SLC11A2, STK4, EFCAB14, ZNF341, PDLIM5, CSGALNACT1, CARD6, MED17, SRGN, SPPL2A, C9orf72, CD44, PREP, SIRPA, ENTPD7, PKD2, RNF111,
CD274, MCM9, GSAP, IKZF4, TGFA, ZNF646, MXD1, BLTP3A, FUT4, ZBTB24, LRCH1, PPP1R15B, AFTPH, SWT1, HLA-DPA1, NHSL3, C11orf21, UBE3C, EFR3A, LARP4B, SPRTN, UBP1, MICAL2, IL1RAP, FBXO33,
PATL1, OTUD4, DDX60L, FBXL12, RASGRP3, SRGAP2D, PRDM1, SEC23B, BECN1, PIK3CB, TAPT1, ABHD5, COPB1, AL513122.2, RAB8B, ATP13A3, FURIN, PHF8, DIAPH1, TBC1D25, DGKA, PPP2R5A, SLC25A43, ZNF317, PCYT1A

Transcription factor: ARNTL (basic helix-loop-helix ARNT like 1)
